GO Biological Process 2018
Organism: Danio rerio
Source: FishEnrichr
Each entry lists genes annotated to a Gene Ontology biological process.

e2f7, usp10, brca2, cradd, bcl10, batf, tp53 (DNA damage response, signal transduction by p53 class mediator (GO:0030330))
kansl3, msl2b, msl1a, kansl2, msl2a, phf20b, phf20a, msl1b (histone H4-K16 acetylation (GO:0043984))
rngtt, dusp11, rnmt, cmtr1, cmtr2 (7-methylguanosine mRNA capping (GO:0006370))
rnaseh2a, zgc:110269, dna2, rnaseh1, fen1 (DNA replication, removal of RNA primer (GO:0043137))
ube2s, cdc26, anapc1, anapc10, anapc5, anapc4 (protein K11-linked ubiquitination (GO:0070979))
tgif1, smo, cyp26a1, lhx1a, axin1 (forebrain regionalization (GO:0021871))
stk33, e2f7, chek2, usp10, nbn, cep63, phkg1b, batf (signal transduction in response to DNA damage (GO:0042770))
shank1, si:ch1073-450f2, ephb3a, shank3b, shank3a, shank2b, ctnnd2b (dendritic spine morphogenesis (GO:0060997))
gnpat, tmem86a, si:ch73-21k16, tmem86b, agmo, dhrs7b (ether lipid metabolic process (GO:0046485))
ercc2, ercc3, nthl1, fan1, ercc4, ercc5, ercc1, xpa (nucleotide-excision repair, DNA incision (GO:0033683))
mocos, mbip, mocs2, gphnb, gphna (molybdopterin cofactor metabolic process (GO:0043545))
adcyap1a, usp33, usp20, rgs8, adcyap1b (regulation of G-protein coupled receptor protein signaling pathway (GO:0008277))
slc24a4a, gnal2, gnal, slc24a4b, trpa1b, taar13c, gnas, ompb (sensory perception of chemical stimulus (GO:0007606))
helb, fbh1, rmi2, parpbp, fancb, recql5 (negative regulation of double-strand break repair via homologous recombination (GO:2000042))
pdxdc1, sgpl1, arv1, poglut3, poglut2, agmo, poglut1 (membrane lipid metabolic process (GO:0006643))
impact, pxmp2, park7, ppifb, romo1 (cellular response to reactive oxygen species (GO:0034614))
rab3aa, vps41, vps11, vps18, vps16, cplane2 (regulation of vesicle fusion (GO:0031338))
ippk, itpk1a, rbks, itpk1b, pomk, gnptab (carbohydrate phosphorylation (GO:0046835))
toe1, ints11, ints4, ints2, ints6l, ints7, ints6, tut1 (snRNA processing (GO:0016180))
dnal4a, dnal4b, dynll1, dync1i2b, dync1i2a, rgn, dync1i1, dnajc24 (positive regulation of ATPase activity (GO:0032781))
pagr1, cnot1, carm1, znf366, cnot9 (regulation of intracellular estrogen receptor signaling pathway (GO:0033146))
psme1, psme2, psme3, commd1, ophn1, rhbdf1a (regulation of proteasomal protein catabolic process (GO:0061136))
arrb2b, gpr183a, arrb1, zswim5, efnb2a, zswim8, arrb2a (regulation of chemotaxis (GO:0050920))
atraid, timp2b, timp2a, sirt2, timp4 (negative regulation of protein catabolic process (GO:0042177))
sdhda, sdhdb, sdhaf2, sdha, sdhc (mitochondrial electron transport, succinate to ubiquinone (GO:0006121))
prmt5, mapk14a, mapk14b, carm1, plekho1b, rbm24a (regulation of myotube differentiation (GO:0010830))
ctc1, dbf4, dna2, dbf4b, recql4 (positive regulation of DNA replication (GO:0045740))
cacna1g, scamp5a, cacna1hb, cacna1ha, cacna1ia (positive regulation of calcium ion-dependent exocytosis (GO:0045956))
orc1, cdc6, ticrr, rad17, hus1, topbp1 (mitotic DNA replication checkpoint (GO:0033314))
eif4ba, eif4bb, eif2d, mcts1, eif4h, denr, ticrr, eif2s3 (formation of translation preinitiation complex (GO:0001731))
dnase1l1, endog, dnase1l4, dnase1l1l, exog, dnase1, eri1, LOC103910196 (DNA catabolic process (GO:0006308))
id1, id3, id2a, id4, id2b (negative regulation of DNA binding (GO:0043392))
fuca2, fuca1.1, gla, gba2, gusb, naga (glycoside catabolic process (GO:0016139))
hoxd4a, xylt1, pmm2, fzd6, prdm5, pbx4, gja1b (hoxa2b)
zgc:110239, coa8, rps3, cyld, cradd, ppifb, bcl10, tnfsf10l (positive regulation of apoptotic signaling pathway (GO:2001235))
hsf1, impact, hsf2, hsf5, hsf4, ino80, si:dkey-18a10 (regulation of transcription from RNA polymerase II promoter in response to stress (GO:0043618))
exosc5, exosc6, exosc7, exosc8, exosc9, pcid2, exosc4 (nuclear mRNA surveillance (GO:0071028))
cerkl, bco2l, zgc:136472, pdia2, nme5, p4hb (regulation of oxidative stress-induced intrinsic apoptotic signaling pathway (GO:1902175))
slc7a2, slc7a1a, slc7a3a, slc7a3b, slc7a1b, zgc:175280 (L-arginine import across plasma membrane (GO:0097638))
shank1, si:ch1073-450f2, shank3b, shank3a, shank2b (positive regulation of excitatory postsynaptic potential (GO:2000463))
